ribosome (GO:0005840)
Caenorhabditis elegans, WormEnrichr library GO Cellular Component GeneRIF

Set type: genes linked to the term through PubMed papers that mention both

Genes (19):
- ncl-1 (B box-type domain-containing protein;B-box type zinc finger protein ncl-1;RING-type E3 ubiquitin transferase)
- abce-1 (ABC transporter, class E)
- vhl-1 (von Hippel-Lindau tumor suppressor homolog)
- pmk-3 (Mitogen-activated protein kinase pmk-3;mitogen-activated protein kinase)
- lin-41 (Protein lin-41)
- lin-35 (Retinoblastoma-like protein homolog lin-35)
- elc-2 (Elongin-C)
- daf-16 (Forkhead box protein O)
- gld-2 (Poly(A) RNA polymerase gld-2;polynucleotide adenylyltransferase)
- gld-4 (Poly(A) RNA polymerase gld-4)
- tcer-1 (Transcription elongation regulator 1;WW domain-containing protein)
- ins-1 (Insulin-like peptide INSL5)
- ife-1 (Eukaryotic translation initiation factor 4E-1;eIF-4F 25 kDa subunit)
- dao-5 (Nucleolar protein dao-5)
- let-7 (ncRNA)
- nog-1 (Nucleolar GTP-binding protein 1)
- ced-9 (Apoptosis regulator ced-9)
- fib-1 (rRNA 2'-O-methyltransferase fibrillarin)
- fpn-1.1 (Solute carrier family 40 member)
